Relations of Homo sapiens PUS1 in curated interaction databases, through Pathway Commons

PUS1 interacts with AARS2 (BioGRID) [PMID 34079125]; ABCD4 (BioGRID) [PMID 33961781]; ACAA2 (BioGRID) [PMID 33961781]; ACAD9 (BioGRID) [PMID 32877691]; ACE2 (BioGRID) [PMID 36057605]; ACTR3 (BioGRID) [PMID 22863883]; AGL (BioGRID) [PMID 22863883]; AK4 (BioGRID) [PMID 33961781]; AMACR (BioGRID) [PMID 33961781]; ARPC2 (BioGRID) [PMID 22863883]; ATP5F1D (IntAct/BioGRID) [PMID 28514442]; AUH (BioGRID) [PMID 32877691]; BCAT1 (BioGRID) [PMID 22863883]; BIRC3 (BioGRID) [PMID 30948266]; BRD7 (BioGRID) [PMID 30940648]; BSG (BioGRID) [PMID 34709727]; C1QBP (BioGRID) [PMID 32877691]; CCNF (BioGRID) [PMID 36114006]; CDC42 (BioGRID) [PMID 31871319]; CEP19 (IntAct/BioGRID) [PMID 26638075]; CFTR (IntAct) [PMID 36012204]; COX8A (BioGRID) [PMID 34079125]; CS (BioGRID) [PMID 34079125]; DUSP5 (BioGRID) [PMID 28675297]; DYNC1LI2 (BioGRID) [PMID 28718761].
PUS1 interacts with ECT2 (BioGRID) [PMID 22990118]; EGFR (BioGRID) [PMID 24797263]; EMILIN1 (BioGRID) [PMID 33961781]; ETNK2 (BioGRID) [PMID 33961781]; EXD2 (BioGRID) [PMID 32877691]; FAHD1 (BioGRID) [PMID 33961781]; FARSA (BioGRID) [PMID 22863883]; FBXW11 (BioGRID) [PMID 25900982]; FHIP1B (IntAct) [PMID 34882091]; FHIP2B (IntAct) [PMID 34882091]; FRAT2 (BioGRID) [PMID 33961781]; GADD45A (BioGRID) [PMID 33961781]; GATC (IntAct/BioGRID) [PMID 28514442]; GATD3 (BioGRID) [PMID 32877691]; GTF2F1 (BioGRID) [PMID 22863883]; HES4 (BioGRID) [PMID 33961781]; HNRNPH1 (BioGRID) [PMID 26760575]; HSCB (IntAct/BioGRID) [PMID 28380382]; HSPD1 (IntAct/BioGRID) [PMID 28514442]; IDE (BioGRID) [PMID 22863883]; KIF23 (BioGRID) [PMID 31586073]; KIF3A (BioGRID) [PMID 33961781]; KLF5 (BioGRID) [PMID 33961781]; LRPPRC (BioGRID) [PMID 32877691]; LRRK2 (IntAct) [PMID 31046837].
PUS1 interacts with MALSU1 (BioGRID) [PMID 33961781]; MDH2 (BioGRID) [PMID 32877691]; METTL17 (BioGRID) [PMID 32877691]; MGST3 (IntAct) [PMID 29568061]; MRM1 (BioGRID) [PMID 29568061]; MRM2 (BioGRID) [PMID 33961781]; MRPL12 (IntAct/BioGRID) [PMID 28514442, 33961781]; MRPL21 (BioGRID) [PMID 33961781]; MRPL42 (BioGRID) [PMID 33961781]; MRPL58 (IntAct/BioGRID) [PMID 20186120]; MRPS11 (IntAct/BioGRID) [PMID 28514442]; MRRF (BioGRID) [PMID 32877691]; MTG2 (BioGRID) [PMID 32877691, 33961781]; MTIF2 (BioGRID) [PMID 32877691]; MTRES1 (BioGRID) [PMID 32877691]; MYC (BioGRID) [PMID 35013218]; MYCN (BioGRID) [PMID 35013218]; NARS1 (BioGRID) [PMID 22863883]; NCBP1 (BioGRID) [PMID 22863883]; NDUFS6 (BioGRID) [PMID 33961781]; NDUFS7 (BioGRID) [PMID 33961781]; NDUFV2 (BioGRID) [PMID 33961781]; NIN (BioGRID) [PMID 28718761]; NMD3 (BioGRID) [PMID 26344197]; NMT1 (BioGRID) [PMID 35831314].
PUS1 interacts with NR2C2 (BioGRID) [PMID 30463901]; NRDC (BioGRID) [PMID 22863883]; NRP1 (BioGRID) [PMID 34709727]; NSUN2 (BioGRID) [PMID 22863883]; NUP133 (BioGRID) [PMID 33961781]; OXLD1 (IntAct/BioGRID) [PMID 26186194, 28514442, 33961781]; P3H1 (BioGRID) [PMID 22863883]; PARP8 (BioGRID) [PMID 33961781]; PCCB (BioGRID) [PMID 33961781]; PCDHB11 (IntAct/BioGRID) [PMID 28514442]; PCNA (BioGRID) [PMID 26344197]; PDHA1 (BioGRID) [PMID 34079125]; PEX3 (BioGRID) [PMID 34079125]; PFDN1 (BioGRID) [PMID 22863883]; PFDN4 (BioGRID) [PMID 26344197]; PFDN5 (BioGRID) [PMID 22863883]; PLEKHA4 (BioGRID) [PMID 31091453]; PPM1G (IntAct/BioGRID) [PMID 27880917]; PPP1R12A (BioGRID) [PMID 22863883]; PRKN (BioGRID) [PMID 35256949, 35509820]; PRMT1 (BioGRID) [PMID 34728620]; PSMD11 (BioGRID) [PMID 22939629]; PSMD8 (BioGRID) [PMID 26344197]; QRSL1 (BioGRID) [PMID 33961781]; RHOA (BioGRID) [PMID 31871319].
PUS1 interacts with RHOD (BioGRID) [PMID 31871319]; RHOF (BioGRID) [PMID 31871319]; RHOH (BioGRID) [PMID 31871319]; RHOJ (BioGRID) [PMID 31871319]; RHOT2 (BioGRID) [PMID 32877691]; RMND1 (BioGRID) [PMID 32877691]; RPA1 (BioGRID) [PMID 22863883]; SCPEP1 (BioGRID) [PMID 35831314]; SEPTIN2 (BioGRID) [PMID 35831314]; SEPTIN8 (BioGRID) [PMID 35831314]; SP100 (BioGRID) [PMID 22863883]; SSBP1 (BioGRID) [PMID 32877691]; THUMPD1 (IntAct/BioGRID) [PMID 26186194, 28514442, 33961781]; THUMPD3 (IntAct/BioGRID) [PMID 28514442, 33961781]; TIPARP (BioGRID) [PMID 35439318]; TMPRSS4 (BioGRID) [PMID 34709727]; TRIM67 (BioGRID) [PMID 36215168]; TRMT6 (BioGRID) [PMID 26344197]; TRPV5 (IntAct/BioGRID) [PMID 26186194, 28514442, 33961781]; TSFM (IntAct/BioGRID) [PMID 28514442, 32877691]; TUFM (IntAct/BioGRID) [PMID 28514442, 32877691]; UQCRFS1 (BioGRID) [PMID 33961781]; USP2-AS1 (BioGRID) [PMID 36359803]; USP47 (IntAct/BioGRID) [PMID 28514442]; VPS25 (BioGRID) [PMID 22863883].
PUS1 interacts with VPS29 (BioGRID) [PMID 22863883]; WDR12 (BioGRID) [PMID 26344197]; WDR3 (BioGRID) [PMID 26344197]; XRN2 (BioGRID) [PMID 35831314]; YARS2 (BioGRID) [PMID 33961781]; YBEY (IntAct/BioGRID) [PMID 28514442]; ZNF664 (BioGRID) [PMID 33961781]; ZRANB1 (BioGRID) [PMID 35944360].